Organism: Homo sapiens
Source: Enrichr library GeDiPNet 2023
Set type: genes associated with a disease
Resource: http://gedipnet.bicnirrh.res.in/

Genes (17):
JAK2, MLH1, TET2, CSF1R, SH2B3, CBL, IDH1, PON1, MSH2, ETV6, IDH2, KIT, MSH6, MPL, ABCB1, HSPA5, CALR

Gene set: Hematologic Neoplasms
